# phosphoribosylaminoimidazolecarboxamide formyltransferase activity

Organism: Escherichia coli K-12
Source: Gene Ontology annotations
Aspect: molecular function
Evidence codes: EXP inferred from experiment; IBA biological aspect of ancestor; IEA electronic annotation

Catalysis of the reaction: 10-formyltetrahydrofolate + 5'-phosphoribosyl-5-amino-4-imidazolecarboxamide = tetrahydrofolate + 5'-phosphoribosyl-5-formamido-4-imidazolecarboxamide.

Genes annotated directly (1):
- purH (bifunctional AICAR transformylase/IMP cyclohydrolase): enables, EXP PMID:2687276; IEA; IBA

Identifier: GO:0004643
Parent terms: is a hydroxymethyl-, formyl- and related transferase activity
